GO term: catalytic activity
Species: Homo sapiens
Database: Gene Ontology annotations
Description: Catalysis of a biochemical reaction at physiological temperatures. In biologically catalyzed reactions, the reactants are known as substrates, and the catalysts are naturally occurring macromolecular substances known as enzymes. Enzymes possess specific binding sites for substrates, and are usually composed wholly or largely of protein, but RNA that has catalytic activity (ribozyme) is often also regarded as enzymatic.
Identifier: GO:0003824
Synonyms: enzyme activity
Parent terms: is a molecular_function
Child terms with annotated genes: cyclase activity (22); oxidoreductase activity (704); transferase activity (2238); hydrolase activity (2365); lyase activity (195); isomerase activity (413); ligase activity (159); demethylase activity (45); peptidoglycan muralytic activity (13); catalytic activity, acting on a protein (2344); catalytic activity, acting on a nucleic acid (680); deacylase activity (81); non-ribosomal peptide synthetase activity (1)
Aspect: molecular function
Further genes annotated only to more specific terms: 5409
Evidence codes: IDA direct assay; IEA electronic annotation; NAS non-traceable author statement; TAS traceable author statement

Genes annotated directly (14):
- AADAC (arylacetamide deacetylase): enables, TAS PMID:8063807
- ALAD (aminolevulinate dehydratase): enables, TAS PMID:2063868
- BCHE (butyrylcholinesterase): enables, NAS PMID:11569538
- CAPN3 (calpain 3): enables, IDA PMID:9642272
- CEL (carboxyl ester lipase): enables, TAS PMID:2265692
- DBH (dopamine beta-hydroxylase): enables, TAS PMID:3443096; IEA
- ESPL1 (extra spindle pole bodies like 1, separase): enables, NAS PMID:12672959
- GLA (galactosidase alpha): enables, IDA PMID:39940
- HSD17B6 (hydroxysteroid 17-beta dehydrogenase 6): enables, TAS PMID:9188497
- ITPK1 (inositol-tetrakisphosphate 1-kinase): enables, TAS PMID:8662638
- MGAM (maltase-glucoamylase): enables, TAS PMID:9446624
- PARP3 (poly(ADP-ribose) polymerase family member 3): enables, TAS PMID:10338144
- PIGC (phosphatidylinositol glycan anchor biosynthesis class C): enables, TAS PMID:8806613
- TGM3 (transglutaminase 3): enables, IDA PMID:8099584

Genes annotated directly: enables, IEA (191):
ABHD6, ABHD8, ACLY, ADSL, AGPS, ALDH18A1, ALDH1L1, ALDH1L2, AMACR, AMY1A, AMY1B, AMY1C, AMY2A, AMY2B, ANGEL1, ANGEL2, APEX1, APEX2, APTX, ASL, ASMT, AUH, AZIN1, AZIN2, BCAT1,
BCAT2, BPGM, CDK5RAP1, CDKAL1, CKB, CKM, CKMT1A, CKMT2, CLYBL, CNOT6, CNOT6L, COASY, CPT1C, CRPPA, D2HGDH, DEGS1, DEGS2, DHX37, DNASE1, DNASE1L1, DNASE1L2, DNASE1L3, ECH1, ECHDC1, ECHDC2,
ECHS1, ECI1, EEPD1, EHHADH, ELP3, EPHX1, EPHX2, EPHX3, EPHX4, ERCC5, ERVK-9, EXO1, FAH, FAHD1, FAHD2A, FAHD2B, FEN1, FH, FHIT, FLAD1, FNTB, FTCD, GATB, GBE1, GCLC,
GEN1, GLUL, GMPR, GMPR2, GNPAT, GOT1, GOT2, GSTZ1, HACL1, HACL2, HADHA, HAL, HINT1, HINT2, HINT3, HMGCL, HMGCLL1, HPGDS, IMPDH1, IMPDH2, LDHA, LDHAL6A, LDHAL6B, LDHB, LDHC,
LDHD, LGSN, LIAS, MBD4, MDH1, MDH1B, MDH2, MEST, MGMT, MMUT, MOCOS, MOCS1, MOXD1, MOXD2P, MPG, MTAP, MTARC1, MTARC2, MTFMT, MTHFD1, MTHFD2, MTHFD2L, MUTYH, MYO5A, NMNAT1,
NMNAT2, NMNAT3, NOCT, NTHL1, O00370, ODC1, OGG1, OPLAH, PAM, PBLD, PC, PCYT1A, PCYT1B, PCYT2, PDE12, PFKFB1, PFKFB2, PFKFB3, PFKFB4, PGAM1, PGAM2, PGAM4, PGGHG, PGGT1B, PGS1,
PHYH, PLD1, PLD2, PLD3, PLD4, PLD5, PLD6, PNP, PPCDC, QRSL1, QTGAL, RABGGTB, RAD54L2, RCL1, RIOK1, RIOK2, RIOK3, RNGTT, RSAD1, RSAD2, RTCA, SLFN11, SLFN13, SMPD2, SMPD3,
SPO11, SRM, SUCLA2, SUCLG1, SUCLG2, SUGCT, TAT, TDP2, TIGAR, TP53RK, TYW1, TYW1B, UEVLD, UPP1, UPP2, USP15

Complexes and other annotated entities (3):
- HSALNT0218396: enables, IEA
- lncRNA (ENSG00000273904.1): enables, IEA
- sRNA (ENSG00000276730.1): enables, IEA
